congenital muscular dystrophy-dystroglycanopathy type A6
Caenorhabditis elegans, Alliance of Genome Resources disease annotations

A congenital muscular dystrophy-dystroglycanopathy type A that has material basis in homozygous or compound heterozygous mutation in LARGE on 22q12.3.

Identifier: DOID:0111242
Synonyms: congenital muscular dystrophy-dystroglycanopathy with brain and eye anomalies type A6; MDDGA6; muscular dystrophy-dystroglycanopathy (congenital with brain and eye anomalies), type A, 6; Walker-Warburg syndrome or muscle-eye-brain disease, LARGE-related
Parent terms: is a congenital muscular dystrophy-dystroglycanopathy type A
Evidence codes: IEA electronic annotation

Associated genes (1):
- lge-1 (Glycosyltransferase-like protein LARGE): implicated via orthology, IEA based on LARGE1 (Hsa)
